Organism: Mus musculus
Source: miEAA, GO Annotations indirect mature

microRNAs (2):
mmu-miR-340-5p mmu-miR-501-5p

microRNA set: box C/D snoRNP complex binding (GO:0062064)
